Relations of Homo sapiens ARHGAP40 in curated interaction databases, through Pathway Commons

ARHGAP40 interacts with CCDC86 (BioGRID) [PMID 32203420]; CDC42 (BioGRID) [PMID 32203420]; EIF6 (BioGRID) [PMID 32203420]; FLOT1 (BioGRID) [PMID 32203420]; FUBP3 (BioGRID) [PMID 32203420]; HS3ST3B1 (BioGRID) [PMID 33961781]; HSPA4L (BioGRID) [PMID 32203420]; PHB1 (BioGRID) [PMID 27025967]; PPP1R9B (BioGRID) [PMID 32203420]; RHOA (BioGRID) [PMID 32203420]; WDR74 (BioGRID) [PMID 32203420].